PD181610
Homo sapiens, Probes & Drugs

Targets (6):
- ADRA2C (adrenoceptor alpha 2C): biochemical pActivity 4.84
- ADRA2B (adrenoceptor alpha 2B): biochemical pActivity 4.84
- ADRA1A (adrenoceptor alpha 1A): biochemical pActivity 7.26
- ADRA1D (adrenoceptor alpha 1D): biochemical pActivity 7.26
- ADRA2A (adrenoceptor alpha 2A): biochemical pActivity 4.84
- ADRA1B (adrenoceptor alpha 1B): biochemical pActivity 7.26
